# Bronchiolitis Obliterans

Organism: Homo sapiens
Source: Enrichr library DisGeNET
Set type: genes associated with a disease
Resource: https://www.disgenet.org

Genes (63):
CCL5, CXCL9, NOD2, CD28, LTB4R, MMP7, MMP9, SFTPA1, IL23A, DEFB4A, CCR2, ELN, DPP4, BMP4, NFKB1, CCL2, IL6, SIX1, IL4, IL13, PRDX2, IL17A, ACE, TNF, HLA-A,
LCN1, CXCL10, CSF2, MBL2, GZMB, CD86, TLR4, IL10, CXCR4, SFTPD, NUDT6, NSMCE3, VCAN, CXCL8, CD59, KIR2DS5, ELANE, NOS3, ICAM1, GOSR2, CXCL12, EYA1, IFNG, TNFRSF8, LINC01672,
HGF, HIF1A, CCL7, TIMP1, MMP8, SELE, IL2, BMP7, IL26, CXCR3, MUC1, SIX5, DSG2
